Organism: Homo sapiens
Source: Harmonizome dataset GeneRIF Biological Term Annotations
Set type: biological term
Association: gene-biological term associations from literature-supported statements describing functions of genes
Measurement: association by literature curation

Genes (23):
- APOA4 (apolipoprotein A4)
- APOBEC3G (apolipoprotein B mRNA editing enzyme catalytic subunit 3G)
- CNOT8 (CCR4-NOT transcription complex subunit 8)
- CUX1 (cut like homeobox 1)
- DDX24 (DEAD-box helicase 24)
- DDX6 (DEAD-box helicase 6)
- EED (embryonic ectoderm development)
- FKBP3 (FKBP prolyl isomerase 3)
- IGF2BP1 (insulin like growth factor 2 mRNA binding protein 1)
- KARS1 (lysyl-tRNA synthetase 1)
- LDLR (low density lipoprotein receptor)
- LDLRAP1 (low density lipoprotein receptor adaptor protein 1)
- MCM3AP (minichromosome maintenance complex component 3 associated protein)
- MOV10 (Mov10 RNA helicase)
- MRE11 (MRE11 double strand break repair nuclease)
- RAD50 (RAD50 double strand break repair protein)
- SATB1 (SATB homeobox 1)
- SNCA (synuclein alpha)
- SP1 (Sp1 transcription factor)
- STXBP5 (syntaxin binding protein 5)
- UBE2I (ubiquitin conjugating enzyme E2 I)
- VWF (von Willebrand factor)
- YBX1 (Y-box binding protein 1)

Set: packaging
